Organism: Homo sapiens
Source: Enrichr library PheWeb 2019
Set type: genes mapped to variants associated with a trait
Resource: http://pheweb.sph.umich.edu/

Genes (38):
NSMCE1, PIRT, ARAP2, STARD8, OR9G1, SBF2, IL1RAPL2, ID2, MANEA, IL4R, CHTOP, ZKSCAN5, ADK, FRG2C, NOSIP, ATP5MF-PTCD1, PRELID2, TAL2, CRIM1, PLA2G4A, DLGAP2, CYP3A7, CSNK1G3, CYP3A5, CITED4,
OR5M11, L3MBTL4, ZBED8L, OR5J2, SPOCK1, PTCD1, AIG1, DIRAS2, FMR1NB, ZNF789, TMEM132C, SNX2, APC

Set: Dermatophytosis / Dermatomycosis
